Organism: Rattus norvegicus
Source: Gene Ontology annotations
Aspect: cellular component
Evidence codes: IBA biological aspect of ancestor; IDA direct assay; IEA electronic annotation; ISO sequence orthology; ISS sequence or structural similarity

Genes annotated directly (9):
- Dnajb1 (DnaJ heat shock protein family (Hsp40) member B1): located in, IDA PMID:16955402
- Plcz1 (phospholipase C, zeta 1): located in, IEA; ISO
- Gabrb3 (gamma-aminobutyric acid type A receptor subunit beta 3): located in, IDA PMID:15474980
- Cst11 (cystatin 11): is active in, IBA | located in, ISS; ISO
- Eppin (epididymal peptidase inhibitor): is active in, IEA; ISO
- Actl9b (actin-like 9b): located in, ISS
- Tacr1 (tachykinin receptor 1): located in, IEA; ISO
- Park7 (Parkinsonism associated deglycase): located in, IDA PMID:11780923
- Tacr2 (tachykinin receptor 2): located in, IEA; ISO

Genes annotated directly: is active in, ISO (6):
- Garin3 (golgi associated RAB2 interactor family member 3)
- Fsip1 (fibrous sheath interacting protein 1)
- Garin5b (golgi associated RAB2 interactor family member 5B)
- Garin5a (golgi associated RAB2 interactor 5A)
- Pmfbp1 (polyamine modulated factor 1 binding protein 1)
- Garin2 (golgi associated RAB2 interactor family member 2)

Genes annotated directly: located in, ISO (8):
Wbp2nl, Actl9, Capza3, Aldoa, Ccdc38, Adam3, Capzb, Cylc1

Further genes annotated to more specific terms (16):
Adam1b Opn4 Adam34 Adam30 Actr3 Adam34l Adam1a Adam26a Ddx6 Adam29 Hsp90ab1 Adam24 Rho Adam21 Arpc2 Adam25

GO term: sperm head
The part of the late spermatid or spermatozoon that contains the nucleus and acrosome.
Identifier: GO:0061827
Parent terms: is a cellular anatomical structure
Child terms with annotated genes: concave side of sperm head (3); sperm head plasma membrane (13)
